# TargetScan microRNA

Organism: Homo sapiens
Source: Enrichr library Enrichr Libraries Most Popular Genes
Set type: genes that appear most often in gene set libraries or data types
Resource: http://amp.pharm.mssm.edu/Enrichr

Genes (127):
- ACACA (acetyl-CoA carboxylase alpha)
- ACVR2A (activin A receptor type 2A)
- AFF4 (ALF transcription elongation factor 4)
- AGO1 (argonaute RISC component 1)
- AMMECR1L (AMMECR1 like)
- ANK2 (ankyrin 2)
- AP1G1 (adaptor related protein complex 1 subunit gamma 1)
- ARGLU1 (arginine and glutamate rich 1)
- ARID1A (AT-rich interaction domain 1A)
- ARID4B (AT-rich interaction domain 4B)
- ARK2C (arkadia (RNF111) C-terminal like ring finger ubiquitin ligase 2C)
- ARRDC3 (arrestin domain containing 3)
- ATP2B2 (ATPase plasma membrane Ca2+ transporting 2)
- ATXN1 (ataxin 1)
- BACH2 (BACH transcriptional regulator 2)
- BAZ2A (bromodomain adjacent to zinc finger domain 2A)
- BCL11A (BCL11 transcription factor A)
- BCL11B (BCL11 transcription factor B)
- BRWD1 (bromodomain and WD repeat domain containing 1)
- BTBD7 (BTB domain containing 7)
- CAMTA1 (calmodulin binding transcription activator 1)
- CELF2 (CUGBP Elav-like family member 2)
- CNOT6 (CCR4-NOT transcription complex subunit 6)
- CPEB2 (cytoplasmic polyadenylation element binding protein 2)
- CPEB3 (cytoplasmic polyadenylation element binding protein 3)
- CPEB4 (cytoplasmic polyadenylation element binding protein 4)
- CREB5 (cAMP responsive element binding protein 5)
- CSNK1G1 (casein kinase 1 gamma 1)
- DAG1 (dystroglycan 1)
- DDX3X (DEAD-box helicase 3 X-linked)
- DDX3Y (DEAD-box helicase 3 Y-linked)
- DYRK1A (dual specificity tyrosine phosphorylation regulated kinase 1A)
- E2F3 (E2F transcription factor 3)
- ERC2 (ELKS/RAB6-interacting/CAST family member 2)
- ESRRG (estrogen related receptor gamma)
- ETS1 (ETS proto-oncogene 1, transcription factor)
- FBXW7 (F-box and WD repeat domain containing 7)
- FMR1 (fragile X messenger ribonucleoprotein 1)
- FNDC3B (fibronectin type III domain containing 3B)
- FOXN3 (forkhead box N3)
- GPM6A (glycoprotein M6A)
- HAPSTR1 (HUWE1 associated protein modifying stress responses)
- HIC2 (HIC ZBTB transcriptional repressor 2)
- HIPK1 (homeodomain interacting protein kinase 1)
- IGF2BP1 (insulin like growth factor 2 mRNA binding protein 1)
- KCNMA1 (potassium calcium-activated channel subfamily M alpha 1)
- KLF12 (KLF transcription factor 12)
- KMT2A (lysine methyltransferase 2A)
- KPNA3 (karyopherin subunit alpha 3)
- LOC153222
- MBNL1 (muscleblind like splicing regulator 1)
- MBNL2 (muscleblind like splicing regulator 2)
- MECP2 (methyl-CpG binding protein 2)
- MEF2C (myocyte enhancer factor 2C)
- MEIS2 (Meis homeobox 2)
- MIER3 (MIER family member 3)
- MSL2 (MSL complex subunit 2)
- NAA15 (N-alpha-acetyltransferase 15, NatA auxiliary subunit)
- NAA50 (N-alpha-acetyltransferase 50, NatE catalytic subunit)
- NBEA (neurobeachin)
- NCOA1 (nuclear receptor coactivator 1)
- NEXMIF (neurite extension and migration factor)
- NFAT5 (nuclear factor of activated T cells 5)
- NHS (NHS actin remodeling regulator)
- NLK (nemo like kinase)
- NOVA1 (NOVA alternative splicing regulator 1)
- NR4A2 (nuclear receptor subfamily 4 group A member 2)
- NR4A3 (nuclear receptor subfamily 4 group A member 3)
- NSD2 (nuclear receptor binding SET domain protein 2)
- OGT (O-linked N-acetylglucosamine (GlcNAc) transferase)
- OTUD4 (OTU deubiquitinase 4)
- PAFAH1B1 (platelet activating factor acetylhydrolase 1b regulatory subunit 1)
- PCDH19 (protocadherin 19)
- PCDHA1 (protocadherin alpha 1)
- PCDHA10 (protocadherin alpha 10)
- PCDHA11 (protocadherin alpha 11)
- PCDHA12 (protocadherin alpha 12)
- PCDHA13 (protocadherin alpha 13)
- PCDHA2 (protocadherin alpha 2)
- PCDHA3 (protocadherin alpha 3)
- PCDHA4 (protocadherin alpha 4)
- PCDHA5 (protocadherin alpha 5)
- PCDHA6 (protocadherin alpha 6)
- PCDHA7 (protocadherin alpha 7)
- PCDHA8 (protocadherin alpha 8)
- PCDHA9 (protocadherin alpha 9)
- PCDHAC1 (protocadherin alpha subfamily C, 1)
- PCDHAC2 (protocadherin alpha subfamily C, 2)
- PDGFRA (platelet derived growth factor receptor alpha)
- PHF20L1 (PHD finger protein 20 like 1)
- PHF6 (PHD finger protein 6)
- PLAG1 (PLAG1 zinc finger)
- PLAGL2 (PLAG1 like zinc finger 2)
- PPARGC1A (PPARG coactivator 1 alpha)
- PURB (purine rich element binding protein B)
- QKI (QKI, KH domain containing RNA binding)
- RAP2C (RAP2C, member of RAS oncogene family)
- RICTOR (RPTOR independent companion of MTOR complex 2)
- RNF38 (ring finger protein 38)
- RPS6KA3 (ribosomal protein S6 kinase A3)
- RPS6KB1 (ribosomal protein S6 kinase B1)
- RSBN1 (round spermatid basic protein 1)
- SATB2 (SATB homeobox 2)
- SEMA6D (semaphorin 6D)
- SGMS1 (sphingomyelin synthase 1)
- SON (SON DNA and RNA binding protein)
- SOX11 (SRY-box transcription factor 11)
- SOX4 (SRY-box transcription factor 4)
- SP1 (Sp1 transcription factor)
- SP3 (Sp3 transcription factor)
- SP4 (Sp4 transcription factor)
- SRGAP3 (SLIT-ROBO Rho GTPase activating protein 3)
- SRSF1 (serine and arginine rich splicing factor 1)
- STC1 (stanniocalcin 1)
- TBL1XR1 (TBL1X/Y related 1)
- TCF12 (transcription factor 12)
- TNRC6B (trinucleotide repeat containing adaptor 6B)
- TP53INP1 (tumor protein p53 inducible nuclear protein 1)
- TRPS1 (transcriptional repressor GATA binding 1)
- USP6 (ubiquitin specific peptidase 6)
- VEGFA (vascular endothelial growth factor A)
- VEZF1 (vascular endothelial zinc finger 1)
- YTHDF3 (YTH N6-methyladenosine RNA binding protein F3)
- ZBTB18 (zinc finger and BTB domain containing 18)
- ZEB2 (zinc finger E-box binding homeobox 2)
- ZFP91 (ZFP91 zinc finger protein, atypical E3 ubiquitin ligase)
- ZNF609 (zinc finger protein 609)
